Organism: Homo sapiens
Source: Enrichr library Rummagene signatures
Set type: gene sets mined from supplementary tables of open-access papers
Resource: https://rummagene.com/

Labelled up (238):
ACADVL, ACSL3, ADAMTS9, ADGRG1, AHCYL1, ALCAM, ANKLE2, ANXA7, APLP2, APP, ASS1, ATP2B1, B3GNT7, BCLAF1, BIRC3, BRI3, BTG2, CAV1, CAV2, CAVIN1, CCNI, CCNL1, CD40, CD44, CD81,
CD82, CD83, CEBPB, CEBPD, CHI3L1, CHMP4B, CHMP4BP1, CLMP, COL6A1, COL6A2, COLGALT2, CPE, CSF1, CSF3, CSPG4, CTDSP2, CX3CL1, CXCL1, CXCL2, CXCL3, CYLD, CYP1B1, DAAM1, DGKH, DLC1,
DSE, DUSP1, DUSP5, DYNLT3, EDIL3, EEF1A1, EEF1A1P5, EEF2, EIF4A2, ELF3, ELL2, EPAS1, EPS8, ESM1, EVA1B, EXT2, FGFR1, FNBP1, FNDC3B, FOS, FOSB, G0S2, GAREM1, GBP1, GBP2,
GBP3, GCC2, GLTP, GNAI2, GNAS, GOLGA4, GSN, GTF2I, HDGF, HIVEP3, HMGA1, ICAM1, ID1, ID2, IER2, IER3, IER5, IFNAR2, IFNGR2, IGFBP3, IGFBP6, IL11, IL23A, INSIG1, ISG20,
ITGA5, ITGAV, ITPRIPL2, JUN, JUNB, JUND, KLF2, KLF3, KLF4, KMT2A, KMT2E, LAMB3, LAMC2, LOX, LPAR1, LPP, LRRFIP2, MAP2K2, MAP4K4, MAPKBP1, MARCKS, MARCKSL1, MAST4, MBD2, MMP1,
MOXD1, MT-ATP6, MT-CO2, MT-CO3, MT-ND1, MT-ND2, MT-ND4, MT-ND5, MTURN, MXD1, MYH9, NCK2, NFKB2, NFKBIA, NFKBIZ, NIBAN1, NOP53, NOS2, NR1D1, NR3C1, NUCKS1, OGFRL1, OTUD1, P3H2, PDGFRA,
PDLIM4, PDPN, PHC2, PHIP, PIM1, PLPP3, PNRC1, PPP1R14B, PPP1R15B, PRKAR1A, PRSS23, PSD3, PTGS2, PTP4A2, QKI, RAB13, RAB21, RASSF8, RB1CC1, RELB, RHOB, RIPK2, RNF19B, RPL13A, RPL27A,
RPL7, RPS11, RPS2, RPS20, RRAD, RYK, S100A16, SAMD4B, SAV1, SCUBE3, SDCBP, SERPINA1, SERTAD2, SESTD1, SIRPA, SLC15A4, SLC25A28, SLC25A37, SLC39A14, SLC43A3, SLCO3A1, SMS, SMTN, SOCS3, SOD2,
SOX9, SPAG9, STARD10, STAT5A, STEAP1, STEAP1B, STK40, SULT1C3, SULT1C4, TAF10, TAPBP, TBC1D1, TGFBR3, TIMP1, TIMP3, TMEM37, TMX4, TNFAIP2, TNFAIP8, TNFRSF11B, TNIP1, TRAF1, TRIM8, TSC22D1, TUSC1,
TWSG1, UBALD2, UBE2H, UBE2M, UBE2Z, UGCG, USP13, VCAM1, VCP, WTAP, YWHAH, ZC3H12A, ZNRF1

Gene set: PMC8858629-CTM2-12-e702-s005.xlsx-IC UP-Unnamed 0
Study: PMC8858629
